Organism: Danio rerio
Source: Gene Ontology annotations
Aspect: cellular component
Evidence codes: IBA biological aspect of ancestor

Genes annotated directly: part of, IBA (7):
grik1b, grik4, grik3, grik5, si:ch211-264f5.8, grik1a, grik2

GO term: kainate selective glutamate receptor complex
An assembly of four or five subunits which form a structure with an extracellular N-terminus and a large loop that together form the ligand binding domain. The C-terminus is intracellular. The ionotropic glutamate receptor complex itself acts as a ligand gated ion channel; on binding glutamate, charged ions pass through a channel in the center of the receptor complex. Kainate receptors are multimeric assemblies of GluK1-3 (also called GluR5-7), GluK4 (KA1) and GluK5 (KA2) subunits.
Identifier: GO:0032983
Parent terms: is a ionotropic glutamate receptor complex; is a potassium channel complex; is a sodium channel complex
